# ADP biosynthetic process (GO:0006172)

Organism: Drosophila melanogaster
Source: FlyEnrichr library GO Biological Process GeneRIF Predicted zscore
Set type: genes predicted for the term from their co-expression with genes already linked to it

Genes (18):
BubR1 Cap-D2 Chro CoRest Dcr-1 Ino80 nito Nup153 Nup358 pds5 Polr2A pzg rod snama Spc105R Sym woc XNP
